# lactoylglutathione lyase activity

Organism: Sus scrofa
Source: Gene Ontology annotations
Aspect: molecular function
Evidence codes: IEA electronic annotation

Catalysis of the reaction: (R)-S-lactoylglutathione = glutathione + methylglyoxal.

Genes annotated directly (1):
- GLO1 (glyoxalase I): enables, IEA

Identifier: GO:0004462
Parent terms: is a carbon-sulfur lyase activity
